Organism: Homo sapiens
Source: DisGeNET, all sources
Class: Disease or Syndrome

Score below 0.1, mostly text-mined (72):
- SLC10A1 (solute carrier family 10 member 1)
- PAEP (progestagen associated endometrial protein)
- IFNA1 (interferon alpha 1)
- IFNA13 (interferon alpha 13)
- IFNL3 (interferon lambda 3)
- ADAR (adenosine deaminase RNA specific)
- GPT (glutamic--pyruvic transaminase)
- HSPG2 (heparan sulfate proteoglycan 2)
- IFNA2 (interferon alpha 2)
- PSMB6 (proteasome 20S subunit beta 6)
- YY1 (YY1 transcription factor)
- DLL1 (delta like canonical Notch ligand 1)
- ERVK-6 (endogenous retrovirus group K member 6, envelope)
- ERVK-32 (endogenous retrovirus group K member 32, envelope)
- ADARB1 (adenosine deaminase RNA specific B1)
- BCL2 (BCL2 apoptosis regulator)
- CD9 (CD9 molecule)
- CLU (clusterin)
- CLTC (clathrin heavy chain)
- EPHA3 (EPH receptor A3)
- FLT4 (fms related receptor tyrosine kinase 4)
- GAPDH (glyceraldehyde-3-phosphate dehydrogenase)
- GATA3 (GATA binding protein 3)
- HLA-B (major histocompatibility complex, class I, B)
- IFI27 (interferon alpha inducible protein 27)
- IFNB1 (interferon beta 1)
- IFNG (interferon gamma)
- IL10 (interleukin 10)
- LTF (lactotransferrin)
- MYC (MYC proto-oncogene, bHLH transcription factor)
- NUP98 (nucleoporin 98 and 96 precursor)
- PCNA (proliferating cell nuclear antigen)
- EIF2AK2 (eukaryotic translation initiation factor 2 alpha kinase 2)
- PRSS3 (serine protease 3)
- PSMD9 (proteasome 26S subunit, non-ATPase 9)
- CXCL11 (C-X-C motif chemokine ligand 11)
- SOAT1 (sterol O-acyltransferase 1)
- TGFB1 (transforming growth factor beta 1)
- SLC35A2 (solute carrier family 35 member A2)
- UGT1A (UDP glucuronosyltransferase family 1 member A complex locus)
- VDR (vitamin D receptor)
- TNFSF14 (TNF superfamily member 14)
- PKD2L1 (polycystin 2 like 1, transient receptor potential cation channel)
- MAP4K4 (mitogen-activated protein kinase kinase kinase kinase 4)
- ZNRD2 (zinc ribbon domain containing 2)
- DCTN6 (dynactin subunit 6)
- TMED2 (transmembrane p24 trafficking protein 2)
- TPPP (tubulin polymerization promoting protein)
- CHP1 (calcineurin like EF-hand protein 1)
- B3GAT1 (beta-1,3-glucuronyltransferase 1)
- TMED7 (transmembrane p24 trafficking protein 7)
- UGT1A10 (UDP glucuronosyltransferase family 1 member A10)
- UGT1A8 (UDP glucuronosyltransferase family 1 member A8)
- UGT1A7 (UDP glucuronosyltransferase family 1 member A7)
- UGT1A6 (UDP glucuronosyltransferase family 1 member A6)
- UGT1A5 (UDP glucuronosyltransferase family 1 member A5)
- UGT1A9 (UDP glucuronosyltransferase family 1 member A9)
- UGT1A4 (UDP glucuronosyltransferase family 1 member A4)
- UGT1A1 (UDP glucuronosyltransferase family 1 member A1)
- UGT1A3 (UDP glucuronosyltransferase family 1 member A3)
- UGGT1 (UDP-glucose glycoprotein glucosyltransferase 1)
- IFIH1 (interferon induced with helicase C domain 1)
- SLCO6A1 (solute carrier organic anion transporter family member 6A1)
- NRSN1 (neurensin 1)
- PDIK1L (PDLIM1 interacting kinase 1 like)
- NEAT1 (nuclear paraspeckle assembly transcript 1)
- TICAM2 (TIR domain containing adaptor molecule 2)
- GSTK1 (glutathione S-transferase kappa 1)
- LINC01194 (long independently transcribed non-coding RNA 1194)
- TMED7-TICAM2 (TMED7-TICAM2 readthrough)
- H3P23 (H3 histone pseudogene 23)
- H3P19 (H3 histone pseudogene 19)

Disease: Hepatitis D Infection
UMLS: C0011226
